Organism: Danio rerio
Source: ZFIN single-gene phenotypes, by affected structure or process
Aspect: biological process

Genes whose perturbation gives this phenotype (1):
- ryk (receptor like tyrosine kinase): (decreased occurrence) WT + MO1-ryk ZDB-PUB-100730-13

Phenotype: release of sequestered calcium ion into cytosol
The process in which calcium ions sequestered in the endoplasmic reticulum, Golgi apparatus or mitochondria are released into the cytosolic compartment.
Identifier: GO:0051209
Synonyms: cytosolic release of sequestered calcium ion (Ca2+); cytosolic release of stored calcium ion (Ca2+); release of stored calcium ion (Ca2+) into cytosol
Parent terms: is a calcium ion transmembrane import into cytosol
